absent malleus processus brevis
Mus musculus, Mouse Genome Informatics, Mammalian Phenotype annotations of single-gene genotypes

absence of the short projection extending from the base of the manubrium of the malleus which contacts the upper part of the tympanic membrane where the tympanic cavity makes a deep pocket (epitympanic pocket) surrounding the cartilaginous nodule

Identifier: MP:0003110
Synonyms: absent malleal processus brevis
Parent terms: is a abnormal malleus processus brevis morphology

Genes whose perturbation gives this phenotype (5):
- Msx1 (msh homeobox 1): Msx1<tm1Rilm>/Msx1<tm1Rilm> PMID:7914451; Msx1<tm1Bero>/Msx1<tm1Bero> PMID:9256350; Msx1<tm1Rilm>/Msx1<tm1Rilm> PMID:10512191
- Gsc (goosecoid homeobox): Gsc<tm1Pgr>/Gsc<tm1Pgr> PMID:7555718
- Hoxa2 (homeobox A2): Hoxa2<tm1Ipc>/Hoxa2<tm1Ipc> PMID:7903601
- Tshz1 (teashirt zinc finger family member 1): Tshz1<tm1Core>/Tshz1<tm1Core> PMID:17586487
- Eya1 (EYA transcriptional coactivator and phosphatase 1): Eya1<tm1Rilm>/Eya1<tm1Rilm> PMID:10471511
